# MP_BICUSPID_AORTIC_VALVE

Organism: Mus musculus
Source: MSigDB 2026.2.Mm, Mammalian Phenotype Ontology

the presence of two cusps in the aortic valve instead of three

Members (24):
Nkx2-5 Wrn Chtop Trim45 Klf3 Col4a2 Gata5 Capza2 Sh3pxd2a Cyfip2 Matr3 Setd5 Nos3 Slc5a7 Ackr3 Kctd15 Camsap3 Pcdha9 Tulp4 Plce1 Chst11 Cybb Hoxa1 Ets1

Exact source: MP:0010484
